negative regulation of vascular associated smooth muscle cell proliferation
Rattus norvegicus, Gene Ontology annotations

Any process that stops, prevents or reduces the frequency, rate or extent of vascular smooth muscle cell proliferation.

Identifier: GO:1904706
Synonyms: down regulation of vascular smooth muscle cell proliferation; down regulation of VSMC proliferation; down-regulation of vascular smooth muscle cell proliferation; down-regulation of VSMC proliferation; downregulation of vascular smooth muscle cell proliferation; downregulation of VSMC proliferation
Parent terms: is a negative regulation of smooth muscle cell proliferation; is a regulation of vascular associated smooth muscle cell proliferation
Regulates: negatively regulates vascular associated smooth muscle cell proliferation
Aspect: biological process
Evidence codes: IDA direct assay; IEA electronic annotation; IGI genetic interaction; IMP mutant phenotype; ISO sequence orthology

Genes annotated directly (25):
- Mir322 (microRNA 322): involved in, IDA (results in division of aortic smooth muscle cell) PMID:23447642; ISO
- Hmox1 (heme oxygenase 1): involved in, IMP PMID:22709785
- Apln (apelin): involved in, IEA
- Tafa5 (TAFA chemokine like family member 5): acts upstream of or within, IDA PMID:29453251; IGI with S1pr2 PMID:29453251; ISO
- Park7 (Parkinsonism associated deglycase): involved in, IDA PMID:29069575
- Mir322-2 (microRNA mir-322-2): involved in, IDA (results in division of aortic smooth muscle cell) PMID:23447642; ISO
- Rhoa (ras homolog family member A): acts upstream of or within, IMP PMID:29453251
- Gna13 (G protein subunit alpha 13): acts upstream of or within, IMP PMID:29453251 | involved in, IEA
- Gna12 (G protein subunit alpha 12): acts upstream of or within, IMP PMID:29453251 | involved in, IEA
- Gstp1 (glutathione S-transferase pi 1): involved in, IMP PMID:24321768
- Mir339 (microRNA 339): involved in, IDA (results in division of smooth muscle cell of the pulmonary artery; part of cellular response to fibroblast growth factor stimulus) PMID:28947594
- Il10 (interleukin 10): involved in, IEA; ISO
- Drd4 (dopamine receptor D4): involved in, IDA PMID:24888351
- Mfn2 (mitofusin 2): involved in, IMP PMID:28478070
- Mir182 (microRNA 182): involved in, IDA (part of cellular response to platelet-derived growth factor stimulus) PMID:28259995; ISO
- S1pr2 (sphingosine-1-phosphate receptor 2): acts upstream of or within, IGI with Tafa5 PMID:29453251
- Mir125a (microRNA 125a): involved in, IDA PMID:29700287
- Mir223 (microRNA 223): involved in, IDA PMID:30246291; ISO
- Sod2 (superoxide dismutase 2): involved in, IEA; ISO
- Cdkn1b (cyclin-dependent kinase inhibitor 1B): involved in, IMP PMID:28854428; ISO
- Rgs5 (regulator of G-protein signaling 5): involved in, IDA PMID:18207159
- Timp3 (TIMP metallopeptidase inhibitor 3): involved in, IMP PMID:28854428
- Cav1 (caveolin 1): involved in, IMP PMID:29069575
- Cnn1 (calponin 1): involved in, IEA; ISO
- Mirlet7g (microRNA let-7g): involved in, IDA (part of cellular response to hypoxia) PMID:28108289

Genes annotated directly: involved in, ISO (25):
- Adipoq (adiponectin, C1Q and collagen domain containing)
- Cdkn1a (cyclin-dependent kinase inhibitor 1A)
- Efemp2 (EGF-like fibulin extracellular matrix protein 2)
- Gper1 (G protein-coupled estrogen receptor 1)
- Mef2c (myocyte enhancer factor 2C)
- Mir1 (microRNA 1)
- Mir133a1 (microRNA 133a-1)
- Mir137 (microRNA 137)
- Mir140 (microRNA 140)
- Mir185 (microRNA 185)
- Mir1a-1 (microRNA 1a-1)
- Mir214 (microRNA 214)
- Mir34a (microRNA 34a)
- Mir3582 (microRNA 3582)
- Mir503 (microRNA 503)
- Mir503-2 (microRNA mir-503-2)
- Mir665 (microRNA 665)
- Mir96 (microRNA 96)
- Myocd (myocardin)
- Pdcd4 (programmed cell death 4)
- Pparg (peroxisome proliferator-activated receptor gamma)
- Prkg1 (protein kinase cGMP-dependent 1)
- Pten (phosphatase and tensin homolog)
- Tgfb3 (transforming growth factor, beta 3)
- Tpm1 (tropomyosin 1)
